Benign hyperphenylalaninemia
Homo sapiens, Enrichr library Rare Diseases GeneRIF ARCHS4 Predictions

Set type: genes associated with a disease
Resource: https://www.ncbi.nlm.nih.gov/gene/about-generif

Genes (200):
A1BG, A1CF, AADAC, ABCB4, ABCC6, ABCG5, ABCG8, ACAA2, ACAT1, ACOT12, ACOX2, ACSM2A, ACSM2B, ACSM5, ADH1A, ADH1C, ADH4, ADH6, AFM, AGT, AGXT, AGXT2, AKR1C4, ALB, ALDH4A1,
AMBP, ANG, ANGPTL3, APCS, APOA2, APOA5, APOC1, APOC2, APOC3, APOC4, APOC4-APOC2, APOF, APOH, ARG1, ARSL, ASGR1, ASGR2, BAAT, BHMT, BHMT2, C2, C3, C3P1, C4A, C4BPA,
C5, C6, C8A, C8B, C9, CFB, CFHR1, CFHR2, CFHR3, CFHR5, CFI, CPB2, CPN2, CRYZ, CYB5A, CYP2A6, CYP2B6, CYP2C18, CYP2C8, CYP2C9, CYP2D6, CYP2E1, CYP4A11, CYP4A22, CYP4F2,
CYP8B1, DIO1, DMGDH, DPYS, EHHADH, EPHX2, F10, F11, F12, F13B, F2, F5, F7, F9, FGA, FGB, FGG, FGL1, FMO3, FMO5, FTCD, G6PC1, GATM, GBP7, GC,
GCGR, GCKR, GJB1, GLYAT, GLYATL1, GOLT1A, GYS2, HABP2, HAO1, HAO2, HGD, HGFAC, HMGCS2, HNF4A, HP, HPD, HPN, HPR, HPX, HRG, HSD17B6, HYAL1, INHBC, ITIH1, ITIH2,
ITIH3, ITIH4, KNG1, MAOB, MASP2, MAT1A, MBL2, MLXIPL, MST1, MTND4P20, NPC1L1, NR0B2, NR1H4, NR1I2, ORM1, ORM2, OTC, PHYH, PIPOX, PLA2G12B, PLG, PLGLB2, PON1, PON3, PROC,
PRODH2, RBP4, RBP5, RGN, RNF128, RP11-407N17.3, RP4-608O15.3, RP5-966M1.6, SAA4, SCGN, SCP2, SEC16B, SERPINA1, SERPINA10, SERPINA11, SERPINA4, SERPINA5, SERPINA7, SERPINC1, SERPIND1, SERPINF2, SHMT1, SLC10A1, SLC17A4, SLC22A1,
SLC22A7, SLC25A47, SLC28A1, SLC2A2, SLC38A3, SLC38A4, SLCO1B1, SMLR1, SULT2A1, TAT, TDO2, TF, TM4SF5, TMEM176A, TMEM176B, TMEM37, TMPRSS6, UGT1A4, UGT1A9, UGT2B10, UGT2B15, UGT2B4, UGT2B7, UROC1, VTN
